# NEUROD4 (neuronal differentiation 4)

Organism: Homo sapiens
Source: ChEA3 tissue library, osteoblast
Content: genes co-expressed with the factor in samples of this tissue

Co-expressed genes (300):
FRG2HP RP11-335E14.1 AC073135.4 IGKV1D-37 MTCO1P7 SLC9B1P1 TRAV15 SEMG1 RP11-107C16.2 RP11-10A14.8 RP11-232A1.2 SOFU1 RP11-249L12.1 DUSP29 RP11-679I18.4 OR4G1P PHB1P16 OR2AI1P AC007322.3 AC010086.5 AC140725.8 ARL2BPP3 CDY3P CH507-254M2.6 COX5BP8
CTB-179I1.2 CTC-457E21.10 CTD-2272G21.3 DEFB126 FABP5P4 FMO10P GU182343.7 H2AC2P IGHV3OR16-9 IGLV2-14 KRTAP10-3 MRPS33P4 MT4 MTCO3P28 MTND1P22 MTND6P10 NDUFA5P10 OFD1P10Y OR10X1 OR13F1 OR14C36 OR2T1 OR4D5 OR4R3P OR56B3P
OR5BP1P OR9G1 OSBPL9P1 POLR2KP2 RBMY2NP RP1-52J10.9 RP1-92C4.1 RP11-1058G23.1 RP11-1072N2.2 RP11-119F7.6 RP11-163O19.10 RP11-212J19.1 RP11-21I4.3 RP11-341A22.1 RP11-370P15.1 RP11-405P11.1 RP11-536C10.11 RP11-707M1.7 RP11-80F22.8 RP11-864G5.7 RP5-1004I9.2 RPL32P35 RPL39P29 SIGLEC7 SIGLEC26P
SIGLEC28P SPINT5P SPRR1B TP53TG3GP TPMTP3 TRAJ51 TRIM51FP USP17L16P VN1R31P YWHAEP4 OR1G1 RP11-795A2.3 CTD-2345H1.1 IFNA10 IGKV2OR22-3 MYCLP1 NMD3P2 OR5M7P RP1-274L7.3 RP11-56P9.6 RP11-744J10.2 RP11-747I9.1 SLAMF6P1 SLC25A5P4 BNIP3P2
TRBV29-1 RP4-614C10.4 WASF5P UGT1A9 TAS2R39 AC226150.3 RP11-313I2.5 OR4C12 RP11-710N8.3 RP11-882I15.1 AKR1B10P1 CXCL1P1 DAZ1 RP11-163O19.11 SPANXN2 RP11-23J9.3 KRT25 LLPHP1 RP11-686N4.1 TSPY2 AC008694.3 DKKL1P1 AC005105.2 CDCA4P3 SDAD1P4
AADACL2 KRT8P32 CENPIP1 AC008264.4 ADIPOR1P1 RP11-218D6.3 ANKRD66 GTF2IP8 RP11-432I13.6 RP5-1003J2.4 PAICSP6 RP11-707E21.1 OR5M6P KRT74 REG1A VTI1BP3 ARL2BPP4 AC112719.1 CDY1 CYP1D1P RP3-344J20.1 GJB1 LRRC30 MRPS11P1 KRTAP12-4
OR5AP2 OR7C1 LCE3D VENTXP7 SPMIP7 OR10K2 APOA4 RBPJP2 LRRC34P1 CPA6 CGB3 RP11-441M10.1 RPL36P18 AC005178.1 CTC-523E23.10 OR51A4 OR5AW1P RP11-161P17.2 SAGE2P KRT24 PES1P2 MORF4L1P7 CRACR2B RP11-346C16.1 SLAMF9
MKNK2P1 HLA-J HTR6 CTB-60B18.6 ALOX15B CASKIN1 RP11-97C18.1 ADRA2B GHSR PTPRH IGLON5 RP11-313E19.1 DLX4 ZBTB8OSP1 OR2A5 RP11-77P16.3 NTF4 ISM2 CA9 ZP1 PRPF38AP1 SAPCD2P1 EEF1A2 IL33 RPL17P50
KNOP1P5 IFNA8 RBMX2P5 SLC6A4 KRT8P43 MMP19 WFIKKN1 TREM1 LGALS16 TPD52L3 NTF6G OR4D6 ANPEP RP11-155G14.5 ERO1A KCTD11 DLK1 PLAT NMNAT2 HILPDA TPBGL CREG2 NDRG1 CSHL1 CRLF1
PDLIM1P2 PFKFB3 KRT18P56 KRTAP3-2 PCOLCE2 FGL2 IGSF9B COXFA4L2 ZNF395 ATP1A3 FIBCD1 SCGB2A1 RIMKLA SPAG4 CDA SLC2A5 PDE4C ENO2 EFNA3 F3 RP11-491H9.4 OFD1P5Y OR52E2 KISS1R CLEC9A
MCHR1 STK35 TEK GJC2 DAW1 SCNN1B DNASE1L3 PFKFB4 CTB-60B18.10 RET RPS4XP4 RARRES2P4 DLX3 ATG9B MMP10 OSCAR ALK OR1M1 C2orf72 IL13RA2 PAQR9 BTNL3 CFAP20DC AKR7A2P1 ADPRHL1
OR1J4 SPATA31A3 CTB-60B18.17 AKAP4 NDUFB9P2 LINC03040 TIMP3 PKP3 IFNE SYT7 COL22A1 NPTX1 CTB-60B18.22 ADSS1 MTND1P34 PPP1R14C SLN ICAM5 ACOT11 LHB NKAIN1P1 GPR146 KRT33B APLN MXI1
